Organism: Xenopus tropicalis
Source: Gene Ontology annotations
Aspect: molecular function
Evidence codes: IBA biological aspect of ancestor

Genes annotated directly (1):
- sting1 (stimulator of interferon response cGAMP interactor 1): enables, IBA

GO term: cyclic-di-GMP binding
Binding to cyclic-di-GMP, cyclic dimeric guanosine monophosphate.
Identifier: GO:0035438
Synonyms: 3',5'-cyclic di-GMP binding; c-di-GMP binding; cyclic dinucleotide di-GMP binding
Parent terms: is a cyclic nucleotide binding; is a guanyl ribonucleotide binding; is a anion binding
